Set: Diazepam
Species: Homo sapiens
Database: Harmonizome dataset DrugBank Drug Targets
Description: A 1,4-benzodiazepinone that is 1,3-dihydro-2H-1,4-benzodiazepin-2-one substituted by a chloro group at position 7, a methyl group at position 1 and a phenyl group at position 5. (Chemical Entities of Biological Interest Ontology, CHEBI_49575)
Link: http://www.drugbank.ca/drugs/DB00829
Set type: drug
Association: protein-drug associations by manual literature curation
Measurement: association by literature curation

Genes (29):
ALB, CYP2B6, CYP2C18, CYP2C19, CYP2C8, CYP2E1, CYP3A5, CYP3A7, GABRA1, GABRA2, GABRA3, GABRA4, GABRA5, GABRA6, GABRB1, GABRB2, GABRB3, GABRD, GABRE, GABRG1, GABRG2, GABRG3, GABRP, GABRQ, GABRR1,
GABRR2, GABRR3, PTGS1, TSPO
